Organism: Escherichia coli K-12
Source: Gene Ontology annotations
Aspect: molecular function
Evidence codes: EXP inferred from experiment; IDA direct assay; IEA electronic annotation

Genes annotated directly (1):
- map (methionine aminopeptidase): enables, EXP PMID:17120228; IDA PMID:3027045; IEA

GO term: initiator methionyl aminopeptidase activity
Catalysis of the release of N-terminal initiator methionine from peptides.
Identifier: GO:0004239
Parent terms: is a aminopeptidase activity
